Organism: Homo sapiens
Source: miEAA, NPInter mature

microRNAs (6):
- hsa-miR-224-5p
- hsa-miR-28-3p
- hsa-miR-3139
- hsa-miR-668-3p
- hsa-miR-7-2-3p
- hsa-miR-708-3p

microRNA set: SNX1
